Response to Copper Ion (GO:0046688)
Homo sapiens, Enrichr library GO Biological Process 2026

Set type: genes annotated to a Gene Ontology biological process
Resource: http://www.geneontology.org/

Genes (23):
MT1B, MT2A, MT1HL1, MT1H, MT1X, MT3, SNCA, MT1M, HSF1, PRND, MT1A, MT1F, LOXL2, MT1G, ATP7B, PRNP, IL1A, ATP5F1D, AQP1, MT1E, AQP2, DAXX, MT4
